Organism: Homo sapiens
Source: DisGeNET, all sources
Class: Disease or Syndrome

Score 0.3 or more (2):
- NOTCH3 (notch receptor 3)
- HTRA1 (HtrA serine peptidase 1)

Score below 0.1, mostly text-mined (38):
- EGF (epidermal growth factor)
- COL4A1 (collagen type IV alpha 1 chain)
- COL18A1 (collagen type XVIII alpha 1 chain)
- JAG1 (jagged canonical Notch ligand 1)
- APOE (apolipoprotein E)
- APP (amyloid beta precursor protein)
- GFAP (glial fibrillary acidic protein)
- LPA (lipoprotein(a))
- NOTCH1 (notch receptor 1)
- TREX1 (three prime repair exonuclease 1)
- ACTB (actin beta)
- ACTG2 (actin gamma 2, smooth muscle)
- APCS (amyloid P component, serum)
- BGN (biglycan)
- CACNA1A (calcium voltage-gated channel subunit alpha1 A)
- CLU (clusterin)
- CSF1R (colony stimulating factor 1 receptor)
- CSF3 (colony stimulating factor 3)
- DCN (decorin)
- DVL1 (dishevelled segment polarity protein 1)
- ELN (elastin)
- FBN1 (fibrillin 1)
- FN1 (fibronectin 1)
- RBPJ (recombination signal binding protein for immunoglobulin kappa J region)
- KDR (kinase insert domain receptor)
- NEFL (neurofilament light chain)
- NOTCH2 (notch receptor 2)
- PLXNA2 (plexin A2)
- CTSA (cathepsin A)
- PROC (protein C, inactivator of coagulation factors Va and VIIIa)
- SOD1 (superoxide dismutase 1)
- TGFB1 (transforming growth factor beta 1)
- THBD (thrombomodulin)
- LAP (Laryngeal adductor paralysis)
- MRS2 (magnesium transporter MRS2)
- RNF213 (ring finger protein 213)
- NOX5 (NADPH oxidase 5)
- LINC01191 (long independently transcribed non-coding RNA 1191)

Disease: CADASIL Syndrome
UMLS: C0751587
